Organism: Homo sapiens
Source: Gene Ontology annotations
Aspect: molecular function
Evidence codes: IDA direct assay; IEA electronic annotation; TAS traceable author statement

Genes annotated directly (2):
- NT5C (5', 3'-nucleotidase, cytosolic): enables, IDA PMID:10681516; IEA
- NT5M (5',3'-nucleotidase, mitochondrial): enables, TAS PMID:10899995; IEA

Further genes annotated to more specific terms (13):
ACP3, ALPL, BPNT1, BPNT2, ENPP3, HDDC2, NT5C1A, NT5C1B, NT5C2, NT5C3A, NT5C3B, NT5DC4, NT5E

GO term: nucleotidase activity
Catalysis of the reaction: a nucleotide + H2O = a nucleoside + phosphate.
Identifier: GO:0008252
Parent terms: is a phosphatase activity
Child terms with annotated genes: 5'-nucleotidase activity (13); 3'-nucleotidase activity (3); 3'(2'),5'-bisphosphate nucleotidase activity (2)
